MRPS18C
Homo sapiens, miEAA, NPInter mature

microRNAs (4):
hsa-miR-3167, hsa-miR-140-3p, hsa-miR-506-3p, hsa-miR-876-5p
